Organism: Drosophila melanogaster
Source: Alliance of Genome Resources curated wild-type expression

Genes expressed here (15):
- Arr1 (Arrestin 1): (adult stage, immunohistochemistry) PMID:8316831; (adult stage, in situ reporter) PMID:8316831
- Arr2 (Arrestin 2): (adult stage, in situ reporter) PMID:8316831; (adult stage, immunohistochemistry) PMID:8316831
- bif (bifocal): (pupal stage, immunohistochemistry) PMID:9271427
- chp (chaoptin): (adult stage, immunohistochemistry) PMID:24550312
- ena (enabled): (larval stage, immunohistochemistry) PMID:11756472
- Galphaq (G protein alpha subunit q): (adult stage, immunohistochemistry) PMID:7946351
- inaC (inactivation no afterpotential C): (adult stage, immunohistochemistry) PMID:1962207
- inaD (inactivation no afterpotential D): (adult stage, immunohistochemistry) PMID:7826638
- inaE (inactivation no afterpotential E): (larval stage, immunohistochemistry) PMID:33912677
- Moe (Moesin): (adult stage, immunohistochemistry) PMID:14724125; (pharate adult stage, immunohistochemistry) PMID:14724125
- ninaC (neither inactivation nor afterpotential C): (adult stage, immunohistochemistry) PMID:2449973
- ninaE (neither inactivation nor afterpotential E): (adult stage, immunohistochemistry) PMID:22426392
- Rh6 (Rhodopsin 6): (adult stage, immunohistochemistry) PMID:18241855
- trp (transient receptor potential): (adult stage, immunohistochemistry) PMID:8646774; (adult stage, western) PMID:2516726
- trpl (transient receptor potential-like): (adult stage, immunohistochemistry) PMID:8646774

Further genes annotated to more specific terms (10):
crb, fra, Nrx-1, Patj, Rab11, rtp, sdt, shg, veli, Wnt4

Structure: rhabdomere
The rod-like component of a photoreceptor cell of an ommatidium.
Identifier: FBbt:00004212
Parent terms: is a cell component; part of peripheral nervous system; part of rhabdomeric photoreceptor cell
Child terms with annotated genes: ocellus rhabdomere (6); rhabdomere of eye photoreceptor cell (9)
